Organism: Candida tropicalis MYA-3404
Source: Gene Ontology annotations
Aspect: biological process
Evidence codes: IEA electronic annotation

Genes annotated directly (1):
- INO1 (inositol-3-phosphate synthase): acts upstream of or within, IEA

GO term: inositol biosynthetic process
The chemical reactions and pathways resulting in the formation of inositol, 1,2,3,4,5,6-cyclohexanehexol, a growth factor for animals and microorganisms.
Identifier: GO:0006021
Synonyms: inositol anabolism; inositol biosynthesis; inositol formation; inositol synthesis; vitamin Bh biosynthesis; vitamin Bh biosynthetic process
Parent terms: is a inositol metabolic process; is a polyol biosynthetic process
